# Large intestine_CT1_T helper

Organism: Homo sapiens
Source: Harmonizome dataset HuBMAP ASCT+B Augmented with RNA-seq Coexpression
Set type: cell type
Association: gene-cell type associations from curated genetic association studies
Measurement: association by various assays and literature curation

Genes (10):
- CD8A (CD8 subunit alpha)
- CD247 (CD247 molecule)
- GZMA (granzyme A)
- JAML (junction adhesion molecule like)
- CD2 (CD2 molecule)
- GZMH (granzyme H)
- CD3E (CD3 epsilon subunit of T-cell receptor complex)
- CD4 (CD4 molecule)
- GZMK (granzyme K)
- CCR5 (C-C motif chemokine receptor 5)
